# ptbp2

Organism: Homo sapiens
Source: Harmonizome dataset GeneRIF Biological Term Annotations
Set type: biological term
Association: gene-biological term associations from literature-supported statements describing functions of genes
Measurement: association by literature curation

polypyrimidine tract binding protein 2. The protein encoded by this gene binds to intronic polypyrimidine clusters in pre-mRNA molecules and is implicated in controlling the assembly of other splicing-regulatory proteins. This protein is very similar to the polypyrimidine tract binding protein (PTB) but most of its isoforms are expressed primarily in the brain. Alternative splicing results in multiple transcript variants. [provided by RefSeq, Jul 2014] (NCBI Entrez Gene Database, 58155)

Genes (5):
SUMO1, MEF2C, MALAT1, SFPQ, PTBP2
